# Regulation of Apoptosis

Organism: Homo sapiens
Source: Harmonizome dataset Reactome Pathways 2024
Set type: pathway
Association: protein-pathway associations from curated pathways
Measurement: association by literature curation

Genes (40):
- PSMA3 (proteasome 20S subunit alpha 3)
- PSMD8 (proteasome 26S subunit, non-ATPase 8)
- PSMD1 (proteasome 26S subunit, non-ATPase 1)
- OPA1 (OPA1 mitochondrial dynamin like GTPase)
- PSMB4 (proteasome 20S subunit beta 4)
- ARHGAP10 (Rho GTPase activating protein 10)
- PSMB1 (proteasome 20S subunit beta 1)
- PSMA7 (proteasome 20S subunit alpha 7)
- PSMD2 (proteasome 26S subunit ubiquitin receptor, non-ATPase 2)
- PSMA6 (proteasome 20S subunit alpha 6)
- PSMB7 (proteasome 20S subunit beta 7)
- PSMC1 (proteasome 26S subunit, ATPase 1)
- OMA1 (OMA1 zinc metallopeptidase)
- PSMB2 (proteasome 20S subunit beta 2)
- UBB (ubiquitin B)
- SEM1 (SEM1 26S proteasome subunit)
- PSMA1 (proteasome 20S subunit alpha 1)
- PSMA2 (proteasome 20S subunit alpha 2)
- PSMC4 (proteasome 26S subunit, ATPase 4)
- PAK2 (p21 (RAC1) activated kinase 2)
- PSMD14 (proteasome 26S subunit, non-ATPase 14)
- PSMB5 (proteasome 20S subunit beta 5)
- PSMB3 (proteasome 20S subunit beta 3)
- PSMD13 (proteasome 26S subunit, non-ATPase 13)
- PSMA5 (proteasome 20S subunit alpha 5)
- UBA52 (ubiquitin A-52 residue ribosomal protein fusion product 1)
- PSMC6 (proteasome 26S subunit, ATPase 6)
- PSMD11 (proteasome 26S subunit, non-ATPase 11)
- PSMD3 (proteasome 26S subunit, non-ATPase 3)
- PSMA4 (proteasome 20S subunit alpha 4)
- PSMD6 (proteasome 26S subunit, non-ATPase 6)
- PSMB6 (proteasome 20S subunit beta 6)
- PSMD12 (proteasome 26S subunit, non-ATPase 12)
- UBC (ubiquitin C)
- RPS27A (ribosomal protein S27a)
- PSMC3 (proteasome 26S subunit, ATPase 3)
- PSMC5 (proteasome 26S subunit, ATPase 5)
- PSMC2 (proteasome 26S subunit, ATPase 2)
- PSMD7 (proteasome 26S subunit, non-ATPase 7)
- ADRM1 (ADRM1 26S proteasome ubiquitin receptor)

Link: https://reactome.org/PathwayBrowser/#/R-HSA-169911
